microRNA set: negative regulation of sodium ion transport (GO:0010766)
Species: Mus musculus
Database: miEAA, GO Annotations indirect mature

microRNAs (34):
mmu-miR-5126, mmu-miR-20a-5p, mmu-let-7b-5p, mmu-miR-7b-5p, mmu-miR-875-3p, mmu-miR-466l-5p, mmu-miR-466i-5p, mmu-miR-149-5p, mmu-miR-541-5p, mmu-miR-9-5p, mmu-miR-5101, mmu-miR-34b-5p, mmu-miR-17-5p, mmu-miR-3969, mmu-miR-20b-5p, mmu-miR-136-5p, mmu-miR-669f-3p, mmu-miR-362-5p, mmu-miR-340-5p, mmu-miR-301b-3p, mmu-miR-466d-5p, mmu-miR-324-3p, mmu-miR-93-5p, mmu-miR-24-3p, mmu-miR-106a-5p,
mmu-miR-381-3p, mmu-miR-539-3p, mmu-miR-19b-3p, mmu-miR-1897-5p, mmu-miR-297a-5p, mmu-miR-466k, mmu-miR-1264-3p, mmu-miR-106b-5p, mmu-miR-26a-5p
